Organism: Homo sapiens
Source: Harmonizome dataset DISEASES Text-mining Gene-Disease Association Evidence Scores 2025
Set type: disease
Association: gene-disease associations from automated text-mining of biomedical literature
Measurement: association by text-mining

Genes (156):
CES2, CES1, IL4, IL10, UBR5, IFNG, REG1A, RRAGB, CD4, IL5, ALB, GPT, TGFB1, MAEA, EEF1B2, CD8A, TNF, CRP, IL6, IL2, TXNRD3, IL17A, IL13, AFP, CLEC4F,
GPI, PXDN, FOXP3, PXDNL, WDR11, THBS3, CASP3, REM1, MED28, CEACAM5, CABP1, FAM53B, CTSL, PSAPL1, TLR4, CD86, IL1B, SH3GLB1, F2, EEF1A2, EML1, SLCO6A1, HAP1, NUFIP1, ITFG1,
CALR, TLR2, ZNF843, TPI1, HSPA4, CD80, TSPAN1, SPDL1, IL9, LAMC2, CD68, GPT2, PSAP, HLA-DRB1, HSPB6, PHYKPL, GAPDH, VARS2, ACTB, IFNA1, TMED7-TICAM2, HOXD13, CD40, ANXA8, ARG1,
GZMB, EZR, CD274, CD34, NFYB, GLRX, TBL1X, ITGAM, TSPAN3, NFYC, RDX, TNFRSF25, EEF1A1, BCL2, GOT2, VARS1, CALB2, AGO4, IL1A, PNRC1, CD69, TICAM2, ERVW-1, NLK, FCGR3B,
FCGR3A, FCGR2B, MYD88, LSM2, IL33, ITGAX, HPGDS, RNASE3, FGL2, MRPL55, JUN, DDTL, CS, CD63, ERVFRD-1, ERV3-1, CTLA4, FN1, TIGIT, CCL17, C3, LILRB2, NR5A1, CD19, HSPG2,
HAVCR2, IL18, PRSS3, CBS, AGO1, ATAD1, CXCL8, INS, PIK3CG, REPIN1, PIK3CB, LMLN, PIK3CD, LOC112694756, GABARAPL2, HLA-DQB1, BCAP29, TOR1A, MMP9, THBS2, PIK3CA, CSF2, IL22, KLRK1, GATA3,
CD28, AKT1, GABARAPL1, UTP14A, TPT1, PECAM1

Set: Echinococcosis
A parasitic helminthiasis infectious disease that involves parasitic infection of humans and domestic animals caused by the larval stages of tapeworms of the genus Echinococcus in the liver, lungs, spleen, brain, heart and kidneys. (Human Disease Ontology, DOID_1496)
